Gene set: somatic gonad
Species: Caenorhabditis elegans
Database: WormEnrichr library Anatomy AutoRIF Predicted zscore
Set type: genes predicted for the term from their co-expression with genes already linked to it

Genes (200):
aat-3, afd-1, ajm-1, arrd-4, B0353.1, baz-2, bed-2, bet-1, bet-2, bltp-2, C06B8.7, C16H3.3, C52B9.8, cam-1, cbp-1, cdc-25.2, cdh-3, cdh-4, cdh-9, ced-11, ceh-20, ceh-58, chd-3, chd-7, chts-1,
citk-1, clec-78, cls-3, cnt-2, coh-1, crb-1, csk-1, daf-1, daf-19, ddr-1, ddr-2, dex-1, dgn-1, din-1, dip-2, dlg-1, dpy-17, dpy-21, dpy-22, dpy-27, dys-1, ebax-1, efn-4, egl-27, egl-46,
emb-5, eya-1, F07C6.4, F08G2.7, F14B4.1, F20C5.6, F31A3.5, F39C12.1, F46H5.4, F47G4.4, F52G3.1, F53B3.5, flcn-1, gck-4, gei-4, gei-8, gogo-1, grdn-1, hbl-1, hmp-1, hmp-2, hmr-1, hrpr-1, ifa-3, igcm-3,
inx-3, jac-1, jmjd-2, K01A2.3, K09F5.6, K10C3.4, kal-1, klp-20, lam-3, lat-1, ldb-1, let-418, let-526, let-711, lgl-1, lin-17, lin-36, lin-59, lin-66, lrch-1, lron-11, lrp-2, mab-20, madd-2, magi-1,
mbk-2, mec-8, mel-11, mep-1, mig-10, mig-38, miz-1, mrck-1, mtm-3, mtm-5, myrf-2, nab-1, ncam-1, ncx-3, nhr-20, nlr-1, noca-1, nsy-1, osg-1, pbrm-1, pha-4, pis-1, pkn-1, plx-1, plx-2,
pop-1, pqn-15, pqn-20, pqn-41, pqn-65, pqn-80, pqn-87, ptp-3, R04E5.8, R09E10.5, rbr-2, rga-2, rga-9, rig-1, rig-4, rin-1, sam-10, sax-3, sax-7, scd-1, sdc-3, sdn-1, set-16, set-19, set-26,
sma-1, sma-9, smp-1, snrp-200, snx-27, sor-1, spat-3, spc-1, src-1, ssl-1, sup-17, sup-26, sup-37, sur-2, swsn-4, swsn-7, syd-2, syg-2, T04F8.9, T09B4.5, T26C12.3, tam-1, tbc-13, ten-1, toca-1,
tol-1, top-2, tres-1, trpp-9, tsct-2, ttyh-1, unc-34, unc-40, unc-44, unc-70, unc-71, unc-84, vab-1, vab-3, vav-1, W03G11.4, wnk-1, Y39G10AR.11, Y49A10A.2, Y50D7A.8, Y75B8A.6, zag-1, zfp-1, zoo-1, ztf-6
